# negative regulation of phenotypic switching

Organism: Candida albicans SC5314
Source: Gene Ontology annotations
Aspect: biological process
Evidence codes: IMP mutant phenotype

Any process that stops, prevents or reduces the frequency, rate or extent of phenotypic switching.

Genes annotated directly (3):
- RHO1 (Rho family GTPase): acts upstream of or within, IMP PMID:29343748
- MTLALPHA2: acts upstream of or within, IMP PMID:14622594
- PDE2 (3',5'-cyclic-nucleotide phosphodiesterase): acts upstream of or within, IMP PMID:22621896

Identifier: GO:1900240
Synonyms: down regulation of phenotypic switching; down-regulation of phenotypic switching; downregulation of phenotypic switching
Parent terms: is a negative regulation of cellular process; is a regulation of phenotypic switching
Regulates: negatively regulates phenotypic switching
